Organism: Homo sapiens
Source: Harmonizome dataset CTD Gene-Chemical Interactions
Set type: chemical
Association: gene-chemical associations by manual literature curation
Measurement: association by literature curation

Genes (280):
PARP1 NRG1 CASP8 MAPK1 MAPK8 NUP88 AREG MAPK3 ITGB3 FGF10 AKT1 JUN TYRP1 ATF1 POSTN MITF MKNK1 CTNNB1 PRL ITGA5 CD38 NOS3 PDYN EGR1 GCLC
CCND3 MAP2K1 CDC25C TF NR3C1 DAXX OSM CDKN1B INS ATP1A1 CREB1 CYP1A1 RPS6 CFTR MMP2 NGFR SOD1 LCP2 MMP9 BAX IFNG ATM CASP7 RPS6KA3 NEFM
TGFA PLCB3 NOS2 CAPN2 APP NUP153 CDK2 STAT1 C5 CRH CX3CL1 NFATC4 PCSK9 CCL5 KRT1 KLF5 IL1A FGF7 CDC6 PLCB1 PTEN GFAP TGM2 HSF1 VDR
MCL1 AQP3 LORICRIN CCND1 PROCR PLA2G1B EIF4E MAPT BDNF NQO1 ABL1 IL18 CASP3 EDNRA CDH1 FGF1 E2F4 PLG SLC9A1 GAST ENG HSPB1 NTF3 CCR5 NCOR2
STAR GATA2 HPGD STS CYP1B1 FOXO3 GJB1 GRN TNFRSF10B LEP MCM7 PRF1 BCL2 CDKN1A IL17A ARNT KLK3 ESR1 CHEK2 SRC PLCG1 TNFRSF10A RPS6KB1 PRKCZ TP53
IL12B PTHLH CA9 CHRNB2 EP300 GPER1 PLCD1 COL1A1 HCAR2 CSF2 CEBPB MMP12 MAP2K2 GSTP1 EDNRB TIMP1 OCLN PDGFRB PRKCA DCT PLA2G4A EGF PRAM1 IL10 CD14
IL1B AR AHR SUMO1 MUC5AC CLDN2 SQSTM1 AIFM1 MCM6 CHI3L1 CXCL2 SOD3 ABCG2 LIF MYL9 CCN2 ARC GDF15 TSC2 AGT FGF23 AQP1 SLC2A1 EGFR MYLK
MYC LHCGR EDN2 CEBPA ALPI BIRC5 CCL2 NCF1 MAP1LC3B CDKN2B NGF NPPA FAS CDH2 TLN1 TRPV4 GSK3B GSTA2 FGF2 SLC1A2 FGF20 UCN CDK1 THRB CYP19A1
PMAIP1 TYR SOD2 GRIN1 SYP FASLG GJA1 DDIT3 MMP1 RGN MMP13 EDN1 GATA4 VIM NEFL ITGAM EIF4G1 NCOR1 CYP17A1 CCN1 MAPK9 H3-4 MBP STAT3 HMOX1
NFKBIA PPARG PDGFB RELA TNFRSF11B CRP PAWR HGF MED1 IL2 ALOX5 IGF1 BCL2L1 CHRNA4 RB1 ELK1 CASP9 IL11 TNF FOS IL24 FSHB RPS6KA5 CXCL8 TGFB1
SLC12A2 HBEGF CAT FN1 NOS1 CXCL10 VEGFA CCNE1 HIF1A BSG PCNA EIF4EBP1 CCNB1 BAD MAP2K3 IL12A PTGS2 TP73 NFE2L2 IL6 ST8SIA1 NR4A1 SERPINE1 MAP1LC3A CGB3
NFKB1 S100B MTR KISS1 PLA2G2A

Gene set: 2-(2-amino-3-methoxyphenyl)-4H-1-benzopyran-4-one
Link: http://ctdbase.org/detail.go?type=chem&acc=C093973
